# Rec8 (REC8 meiotic recombination protein)

Organism: Mus musculus
Source: ChIP-Atlas target genes
Method: ChIP-seq peaks within 1 kb of the transcription start site, averaged over public experiments; at most 1,000 genes are listed

Genes ranked by mean peak score (1000):
Sfi1 Zfp978 Erdr1x Phf20 Mxd1 Sun1 Cep68 Tmem267 Dgcr8 Kif1b Srm Foxk2 Pank2 Gltp Cebpg Appl1 Mllt1 Ctps1 Btaf1 Ung Elavl1 Phf10 Adrm1 Rfx2 Map4
Sun2 Zcchc14 Fgfbp3 Ficd Mrps24 Entpd4b Entpd4 Dnajc3 Sp2 Pabpn1 Prkcz Elmo2 Hey2 Me2 Macrod2 Fam177a2 Fam177a Peds1 Rtraf Pdia6 Get4 Fkbp5 Ppfibp1 Xxylt1 Hmgn1
Oprd1 Mpzl1 Rnf166 Ctu2 Pip5k1c Pafah1b2 Zfp982 Samd4b Gmfg Megf9 Ypel2 Secisbp2 Marchf2 Tmem165 Lbr Gpam Gpr180 Dpy19l3 Tprg1l Osgin2 Strbp Pdxp Rragc Rpl36al Mgat2
Ybx2 Fmnl3 Rab40c Dnaja1 Rwdd2a Pgm3 Pacsin2 Herc2 Prickle1 Zfand4 Cntfr Cse1l H3c15 H3c14 Sanbr Fam76a Socs5 Ccl21b Acadl Efnb2 Cop1 Sesn1 Tmem181a Epn1 Magi3
E2f1 Gmeb2 Hook1 Dagla Tdrd5 Mad2l2 Draxin Ogdh Pdcd2 Sipa1l2 Lacc1 Ccdc122 Wasf3 Pwwp3a Aktip Hgsnat Dennd6a Mylip Ccnl2 Kctd2 Atp5pd Rcl1 Actr2 Mboat2 Egln2
Ypel3 Uap1 Rp9 Psip1 Maco1 Slc22a3 Unc5b Itgav Zcrb1 Pphln1 Dpp9 Nlk Mmaa Cetn4 Bbs12 Ccdc74a Khsrp Rbm46 Pgp Gm17330 BC107364 E2f7 Etv5 Ybx1 Spryd3
Naa60 Msh2 Gnaz Rftn1 Jpt2 Tasor Atr 1700065D16Rik Slc39a10 Setx Urgcp Mprip Micu3 Prdm10 Pink1 Atp8b2 Rpn2 Plag1 Mroh8 Atf1 Cep192 Rhoq Elac2 Gja3 Edf1
Rnf214 Pcsk7 Ddx43 Tmem50b Sumo3 Zdhhc23 Mtln Zfp638 Tpst1 Podxl2 Fam162a Mix23 Slc30a1 Mtss2 H2bc12 H2ac12 Gatad2b Smad9 Gm11837 Kcnk6 Smad2 Ermp1 Plcg1 Naf1 Skic2
Nelfe Igdcc3 Sgk3 Bcl2l1 Myrf Fem1c Dnajc21 Spdya Abcb4 Nek9 Nemp1 Cep126 Pdpk1 Ptpn21 Slc35e1 Cep131 Kansl1l H3c13 H2bc18 Riox2 Rcn2 Ap2a1 Dnajc6 Tbc1d10c Ppp1ca
Zfp654 Cyren Cggbp1 Atp6v0a2 Rps6ka2 Aldh5a1 Ahsa2 Tagap1 Bach1 Prok2 Copg2 Cpox Pradc1 Cct7 Tesk1 Vamp4 Per3 Irf5 Ttc7b Synrg Fam13b Akap7 Tmtc4 Stk40 Polr3e
Kmt2b Mpv17l2 Wapl Hjurp A730008H23Rik Gm3411 Apba1 Ei24 Vps36 Nbeal1 Vamp3 Endod1 Cry2 Reep6 Pcsk4 Zfp512b Slc30a9 Atp10a Sh2b2 Scyl3 Malsu1 Canx Rfxap Adamts20 Cep83
Tmem192 Etaa1 Vcp Sirt1 Guf1 Grk6 Osbp Ptov1 Zbtb9 Cers2 Cdc42bpg Anxa9 Prpf4b Dner Otulinl Lmtk2 Tesmin Tex261 Ppp2cb Htra4 Il17ra Hlcs Ppp3cc Ephx4 Klf14
Lrrc56 Hras Zfp326 Rnf38 Marchf8 St6galnac2 Rnf187 Rab11fip2 Phf7 Hnrnpl Gnb4 Samtor Bap1 Aard 9030624G23Rik Prdm11 Pdf Cep43 Rasl10b Hsp90aa1 H4c18 H2bc24 H2bc23 H2ac24 H2ac23
Srrd Hps4 Gmcl1 Arhgap44 Kcnk12 Wdr48 H2bc11 H2ac11 Nipsnap2 Sh3d19 Rab23 Cenpv Setd3 Ccnk Ptx3 Akt2 Arl4a Siva1 Frrs1l Pgap2 Nup98 Tpgs2 AW554918 Meaf6 Xbp1
Nup153 St3gal3 Sdk1 Nap1l4 Kcnh1 Nudt2 Kif24 Ccdc85c Eea1 Spice1 Rnf139 Psmd7 Adcy7 Flt3 Dscam Fkbp8 Dpp8 Ube2h Tspan33 Pex5l Ppia Nae1 Ca7 Asap1 Wdr41
Maneal Mcu Pms1 Ormdl1 Eya2 Ddhd2 Zbtb18 Tex2 Sac3d1 Gatad1 Zc3h18 Htr7 Per2 Gsr Ext2 Lig3 Kansl1 Camsap3 Vps26a Uqcrfs1 Eno1 Zbtb34 Reck Ntsr2 Homez
Pde3a Chd3 Sox30 Dock8 BC034090 Armh3 Mif4gd Mtmr12 Pknox1 Pak2 Nek6 Sbspon Trim39 Radil Map4k2 Kpna4 H4c17 Psme4 Ppm1g Nup205 Nadk Stip1 Ice1 Fbxo4 4921524J17Rik
Snx30 Rnf8 Raver2 Cnot6 Vps37a Tm9sf2 Cnot7 Galnt9 Dnaaf2 Ptprk Rab11fip4 Lama1 Klc3 Dtna P4hb Mfsd12 Itga9 Ube2d2a B3glct Gpr137b Selenoo Snta1 Cerk Lamp1 Cnnm3
Tmem42 Foxi3 Sqle Myef2 Tusc2 Ppp2ca Zfp653 Ctdp1 Aspscr1 Rgs12 Ptpra D3Ertd751e Cdkn1b Btbd6 Xylt2 Prep Mapkapk5 Isca1 Irx4 H2-Q9 H2-Q7 Arap2 Sacm1l Cds2 Ankle2
Mapkapk2 Dnajb5 Arhgdig Ampd3 Zc3h14 Styx Oga Ccdc117 Pdcd7 Borcs5 Bnip3l Tmcc3 Flywch1 Fbxw8 Washc4 Sash1 Abhd16a Sucla2 Mycbp2 Sorbs1 Epb41l3 Aebp2 Osbpl2 Epcam Slc30a5
Pnpla8 B3gat3 Tlk2 Sav1 Rps20 Pygo1 Hpf1 Fer Camta1 Bod1 Map2k5 Msmo1 Lims1 Rras2 Ephb1 Ankrd9 Ints8 Camk2d Slit3 Sfr1 Gars1 Haus1 Ern1 Camkk1 Atp5f1a
Anp32a Acot6 Pcbp3 Slc25a16 Mthfd2l Mkrn2 Snx16 Scn1b Tsen15 Tet2 Clstn2 Abca2 Usp13 Cnbp Vinac1 Ttl Ptges2 Pja2 Pdp1 Kdm4b Edem3 Arhgef10 Prdm2 Slc29a4 Sft2d2
Myo6 Limd2 Heatr5a Uvrag Utp14b Arcn1 Acsl3 Rce1 Fbxo28 C2cd4b Ret Kbtbd8 C2cd2 Atg12 Ap3s1 Natd1 Lysmd2 Asxl1 Timp2 Tcfl5 Npm3 Insyn1 Cep85l Efhd2 Zfp804a
Cyth2 Dact2 Fam8a1 Zc3hav1l Prdm15 Ggact Gdpgp1 Cib1 Ric1 Cbfa2t2 Dock10 Axin1 Zfp367 Tfdp2 Ppa2 Vstm2l Tead1 Snn Gm5784 Sap30l Fhip2b Gda Csk Zbtb21 Gatad2a
Clcc1 Klhl22 Erbb2 Zfp598 Zbtb17 Prkaca Prmt3 Hyou1 Hcn1 Golm2 Gnptab Arpc2 5730507C01Rik Coq2 Ap5b1 Tex10 Prpf40b Ppp1r12c Atp6v0b Spats2 Sned1 Slc49a4 Mllt11 G3bp1 Cdc42se1
Nedd1 Gopc Trpc1 Tex30 Nrbp1 Gm38538 Atxn1l Ptprd Naglu Snx24 Ccdc3 Tcf7 Rab21 Fam241a Slc25a51 Fbxo43 Col19a1 Zfp518b Mef2d Lrrfip1 Pabpc1 Rasgef1c Ptbp1 Csnk1e Atxn7l2
Frmd4a Dicer1 Slc27a4 Pex5 Mgat5b Ctnnb1 Tbc1d10a Sptbn2 Btg3 Zfp639 Tom1 Scamp1 Pam Kcns2 Fam20b Zfp219 Prtg Mogs Begain Fnip1 Zc3h7a Senp2 Atp9b Ago2 Sh3bp4
Arhgap33 Tmem259 Rasef Pccb Fam133b Txndc12 Btf3l4 Spata2 Sh3glb2 Rnf24 Rnf114 Pwwp2a Olfm1 Nbn Zfp407 Zfp276 Vps9d1 Srgap1 Prrc2a Ssna1 Kbtbd6 Anapc2 Zswim4 Pnrc1 Phkb
Itfg1 Txndc15 Tmed8 Syngr2 Samd15 Prpf39 Ttc39a Rer1 Morn1 Glg1 P4ha3 Nr2c2 Miso1 Hoxd13 H3f3a Usp6nl Ascc3 Aqp11 Scube1 Slc35a3 Ypel1 Vac14 Ttll11 Ttc9c Hnrnpul2
Nsmce3 Mkrn1 Haus4 Map6d1 Cfap410 Arhgap29 Pet117 Kat14 Kbtbd7 Eri3 Trpc4ap Nkain2 Mroh5 Tdrd7 Kdm1a Hdac4 Gm13290 Gm13289 Gm13285 Elac1 Sptlc2 Cep120 Prpsap1 Prelid3a Adar
Nt5dc3 Nck1 Ing5 Atp8a1 Phactr2 Angel2 Ttc14 Sestd1 Ppig Heg1 Gna11 Dab1 Scoc Specc1 Rtn4 Dip2a Rnf215 Zranb2 Ttyh3 Banp Rps8 Lsm1 Gjd3 Dipk1a Cbx1
Bag4 Arrb1 Rcbtb2 Mkln1 Hey1 Diablo Gpsm1 Dock9 Gkap1 Ahr Pakap Kcnq1 Dr1 Batf3 Fxr2 Cog3 Aig1 Rps19 Yes1 Ppfia1 Pappa Cdr2l Cdc16 Notch2 Hacd2
Gdf1 Erlin1 Cers1 Mxd4 Ero1a Braf Ttbk2 Phf20l1 Pbld2 Knop1 Iqck Hnrnph3 Faxc Dcakd Sdhaf1 Sar1a Odc1 Nckap1 Mapkap1 Iba57 Rab5if Pgbd5 Nmd3 Mybl1 Mars2
Elovl7 Dip2b D5Ertd579e 4930444P10Rik Syndig1l Ssx2ip Fnta Dhx36 Cdca7l Eif5 Adss Spg7 Srsf5 Sgsm3 Sbf2 Nuak1 Lgalsl Gtf2a2 Fzd9 Vav3 Suox Sesn3 Lmo1 Copb1 Col23a1
Bltp2 Qsox2 Gapvd1 Elob Ybx3 Relt Rb1cc1 Rab2a Prkar1a Arhgap42 Wsb2 Wbp4 Rbm26 Elf1 Twf1 Steap2 Ppp6r3 Npnt Mxra7 Hsf5 Eif4e2 Dym Ubtd2 Msantd2 Hace1
Eid2 Brd10 Top2b Scmh1 Rogdi Prickle4 Nufip2 Gjd2 Frs3 Pacs2 Nova1 Lap3 Siral2 Atxn7l3b Stau1 Agpat3 Rab7 Pcnx1 Nr4a2 Ncor2 Frmd6 Clint1 Cd2ap Zfp609 Krcc1
Flt4 Donson Nap1l1 Fdx1 Echdc1 Cdx1 Mreg Gpx4 Phc3 H3c4 H2bc7 H2ac7 Cc2d1b Top1 Cibar1 Ube2g2 Slc25a15 Trim7 Slc2a13 Bcl7c Ankrd13c Zdhhc1 B4galnt1 Ankrd46 Zfp637
Taf10 Fbxl7 Cnih1 Vdac2 Sack1f Calm2 Kcnb2 Gfra4 Fam184a 4933428G20Rik Ola1 Mapk9 Lpin2 Gde1 Cpe Arhgap28 Rps17 Rab14 Nptn Noc4l Eomes Ddx51 2510009E07Rik Trim24 Rap1gap2
Mast4 Kbtbd13 Fbxo30 Dpf1 B4galt4 Sbf1 St3gal5 Snx7 Mta3 Gls Eif3g Cmpk1 Colgalt1 Agbl5 Zdbf2 Pex7 Zswim7 Ttc19 Gipc1 Zmat3 Slc39a11 Myo1d Gns Eif3b Dock7
Cog1 Anks6 Xpo4 Nol7 Fnip2 Crhr2 Tmem250 Scap Mppe1 Itgb1 Gtf2ird2 Add1 Acbd6 Slc15a4 Gna12 Sft2d3 Rfc1 Pi4k2a Fam110b Cnih3 Snrk Llgl1 Galnt13 Fam131c Zfp672
